Organism: Homo sapiens
Source: Harmonizome dataset HMDB Metabolites of Enzymes
Set type: metabolite
Association: protein-metabolite associations by manual literature curation
Measurement: association by literature curation

Genes (34):
- CD36 (CD36 molecule (CD36 blood group))
- SLC27A1 (solute carrier family 27 member 1)
- APOE (apolipoprotein E)
- DGAT2 (diacylglycerol O-acyltransferase 2)
- P4HB (prolyl 4-hydroxylase subunit beta)
- MOGAT1 (monoacylglycerol O-acyltransferase 1)
- PNLIPRP2 (pancreatic lipase related protein 2 (gene/pseudogene))
- APOC3 (apolipoprotein C3)
- APOB (apolipoprotein B)
- LIPC (lipase C, hepatic type)
- CEL (carboxyl ester lipase)
- APOA5 (apolipoprotein A5)
- LPL (lipoprotein lipase)
- CES1 (carboxylesterase 1)
- MOGAT3 (monoacylglycerol O-acyltransferase 3)
- MTTP (microsomal triglyceride transfer protein)
- MGLL (monoglyceride lipase)
- PNPLA3 (patatin like domain 3, 1-acylglycerol-3-phosphate O-acyltransferase)
- PNLIP (pancreatic lipase)
- CETP (cholesteryl ester transfer protein)
- DGAT1 (diacylglycerol O-acyltransferase 1)
- PNPLA4 (patatin like domain 4, phospholipase and triacylglycerol lipase)
- MOGAT2 (monoacylglycerol O-acyltransferase 2)
- LIPF (lipase F, gastric type)
- APOA4 (apolipoprotein A4)
- CPT2 (carnitine palmitoyltransferase 2)
- PNLIPRP1 (pancreatic lipase related protein 1)
- PLB1 (phospholipase B1)
- CPT1A (carnitine palmitoyltransferase 1A)
- CPT1B (carnitine palmitoyltransferase 1B)
- LIPG (lipase G, endothelial type)
- APOA1 (apolipoprotein A1)
- LIPA (lipase A, lysosomal acid type)
- LIPE (lipase E, hormone sensitive type)

Set: TG(18:1(9Z)/20:5(5Z,8Z,11Z,14Z,17Z)/20:3n6)
Link: http://www.hmdb.ca/metabolites/HMDB50229
